# Familial Hyperbeta- and Prebetalipoproteinemia

Organism: Rattus norvegicus
Source: Rat Genome Database disease ontology annotations
Evidence codes: ISO sequence orthology

Genes annotated directly (1):
- Apoe (apolipoprotein E): ISO from ClinVar PMID:10432380

Identifier: DOID:9002208
Parent terms: is a Hyperlipoproteinemia Type II
